Organism: Homo sapiens
Source: miEAA, GO Annotations indirect mature

microRNAs (89):
hsa-miR-1-3p, hsa-miR-101-3p, hsa-miR-122-5p, hsa-miR-1229-3p, hsa-miR-1294, hsa-miR-1321, hsa-miR-1827, hsa-miR-18a-3p, hsa-miR-200a-3p, hsa-miR-2682-3p, hsa-miR-26b-5p, hsa-miR-28-5p, hsa-miR-3074-5p, hsa-miR-3126-5p, hsa-miR-3139, hsa-miR-3160-3p, hsa-miR-3175, hsa-miR-3179, hsa-miR-3185, hsa-miR-320a-3p, hsa-miR-324-3p, hsa-miR-331-3p, hsa-miR-3612, hsa-miR-363-5p, hsa-miR-3664-3p,
hsa-miR-3915, hsa-miR-3928-3p, hsa-miR-3929, hsa-miR-3943, hsa-miR-4302, hsa-miR-4316, hsa-miR-4433a-3p, hsa-miR-4443, hsa-miR-4478, hsa-miR-4510, hsa-miR-4514, hsa-miR-4519, hsa-miR-4640-3p, hsa-miR-4692, hsa-miR-4716-3p, hsa-miR-4722-3p, hsa-miR-4723-5p, hsa-miR-4739, hsa-miR-4756-5p, hsa-miR-4768-3p, hsa-miR-483-3p, hsa-miR-483-5p, hsa-miR-484, hsa-miR-485-5p, hsa-miR-510-5p,
hsa-miR-512-5p, hsa-miR-5698, hsa-miR-6127, hsa-miR-6129, hsa-miR-6130, hsa-miR-6133, hsa-miR-6499-3p, hsa-miR-650, hsa-miR-6511a-3p, hsa-miR-6511b-3p, hsa-miR-665, hsa-miR-6727-3p, hsa-miR-6731-5p, hsa-miR-6745, hsa-miR-6747-3p, hsa-miR-6781-3p, hsa-miR-6784-3p, hsa-miR-6794-5p, hsa-miR-6802-3p, hsa-miR-6804-3p, hsa-miR-6808-5p, hsa-miR-6834-5p, hsa-miR-6862-3p, hsa-miR-6864-5p, hsa-miR-6870-5p,
hsa-miR-6875-5p, hsa-miR-6880-5p, hsa-miR-6884-5p, hsa-miR-6893-5p, hsa-miR-708-5p, hsa-miR-7111-5p, hsa-miR-7154-3p, hsa-miR-7160-5p, hsa-miR-7515, hsa-miR-7847-3p, hsa-miR-8085, hsa-miR-9-5p, hsa-miR-92a-3p, hsa-miR-940

microRNA set: serum response element binding (GO:0010736)
